cellular response to heat (GO:0034605)
Caenorhabditis elegans, WormEnrichr library GO Biological Process GeneRIF

Set type: genes linked to the term through PubMed papers that mention both

Genes (51):
rnf-121, pek-1, rpn-6.1, nuo-6, vhl-1, prmt-1, hsp-90, lrk-1, sod-3, lsm-3, lin-35, yap-1, nog-1, isp-1, unc-13, sir-2.1, sbt-1, baf-1, apl-1, elt-2, pat-10, pros-1, pha-4, elc-2, skn-1,
xbp-1, mev-1, hsp-16.2, vbh-1, hsp-4, osm-11, hsf-1, vang-1, daf-16, sod-2, prmt-5, dpff-1, crh-1, nhl-1, hmg-1.2, daf-2, ire-1, ced-9, daf-19, pat-3, cep-1, gtr-1, hsp-16.1, lsm-1, tdp-1,
sir-2.4
